# AtHB23 binding targets (part 1 of 3)

Organism: Arabidopsis thaliana
Source: Plant Cistrome DAP-seq (O'Malley et al. 2016)
Assay: DAP-seq on PCR-amplified, unmethylated leaf genomic DNA
Peaks: 21976
Target rule: peak summit from 1,000 bp upstream to 200 bp downstream of the gene start

Genes with a peak near their start (8071):
FVE, AT2G47550, AT1G43667, GT72B1, UNE10, AT5G55050, AT4G03090, AT4G23120, HB31, AT5G49540, PIA1, AT3G13010, AT4G18860, NTL8, AT3G21215, TIC55-II, TRZ4, sks5, AT1G51810, AT3G05980, NIP2, AT4G22517, AT1G69523, AT3G14960, AT5G28060,
PHT4;6, AT3G43410, AT5G66985, AT3G28670, AT5G03510, AT4G10200, AT3G61170, AT5G07820, TRM10, AT1G16500, ADS4, AT5G39000, AT2G22520, AT2G24580, AT1G55207, ERD2, AT1G78476, AT2G27650, DEG2, CYP71B2, TAA1, AT1G79660, AT4G37280, AT1G02300, AT3G55672,
AT3G52710, AT3G29050, LAF1, AT3G01300, AIG1, HSFA8, AT5G47310, ASHH4, NAC080, AT1G74350, BZIP60, AT3G60260, AT5G42325, AT3G21100, CYP71B20, AT5G45290, CLE12, AT3G60961, CYP71B25, AT4G08485, AT5G42235, AT2G47820, AT4G38050, AT5G26960, AT4G37030,
VGT1, LCR86, CLV1, AT2G11200, AT1G75530, AGO4, CRU2, AT2G14700, AT1G27565, PROT2, 4CL5, AT1G62310, OBE2, AT5G08360, AT4G05140, AT1G43330, AT5G52070, BOP2, AT3G26000, AT5G65660, AT2G15740, AT3G51636, PDF2, EIF2 ALPHA, PIP3,
ETC1, CYP71B35, AT1G75880, AT5G63620, AT3G56270, AT1G64235, WRKY59, GH3.17, AT3G61200, SHP2, AT1G77700, AT1G66890, DRM2, AT1G60370, NTT, UGT84B2, AT5G20856, TCP8, AT4G08028, AT3G04480, AAE13, MYB40, AT5G07315, AT3G01324, VPS54,
AT3G59130, MYB84, MYB81, AT1G64355, DRP3A, CLC-A, GSTU16, PGL2, AT4G36850, GDPD2, HY2, AT5G03590, DDI1, TOC75-IV, RABG3E, ABCB7, AT3G54570, AGL57, SYNC1, GDU2, NUDT18, AT5G24600, AT5G22920, AT5G35460, AT3G18770,
MIR842, AT1G77100, AT4G31140, AT3G27050, RPS15AD, AT1G61590, AT5G23535, AT2G28540, EME1B, AT1G05930, AT3G07320, AT1G18470, AT2G06040, AT1G21660, AT1G44125, APRL6, AT4G32950, AT3G47965, AT1G49750, DAD2, HFR1, AT5G20550, AT3G49220, GA2OX7, AT5G35960,
PIRL6, AT4G39760, BXL2, AT5G25310, SAD1, AT2G47500, AT3G47010, AT4G36860, APS4, LCR41, AT1G63570, AT4G12490, AT5G41460, AT2G42030, SCRL6, AT2G43440, AT2G18140, AT2G30300, AT1G65810, HSL1, AT4G24330, MYB116, AT1G66360, AT2G10608, EXO70D1,
AT3G12100, AT3G25910, SMT1, PTAC16, AT2G46000, AT3G16060, AT3G10195, WRKY38, TRM17, AIRP2, DOF4.4, AT3G49305, PTB1, WIP3, AT3G47680, NAS4, AT1G12665, AT3G52920, NUP155, AT5G63290, AT3G10530, AT1G19460, LBD1, GLX2-5, AT1G53635,
SVB, AT1G61330, AT2G40530, CHIA, ATSAC1, AT4G18110, AT1G11765, AT5G01290, scpl10, AT1G21950, CYCD1;1, AT2G27950, YSL4, AT1G70020, RTE1, RRP41L, MLP165, REM22, AT2G04305, AT2G47350, AT4G31630, ATR1, AT1G07135, AT5MAT, ILP1,
AT3G56930, PAP7, AT3G05470, AT1G49290, AT3G45480, AT3G18230, AT5G01215, HA1, AT4G36820, HB24, AT3G44870, AT1G72210, MYB42, AT5G54145, AT3G54080, ISU2, AT5G42146, CDC48, FHY3, AT5G39850, AT4G31740, AT1G08985, CRY1, NAT12, AT2G15770,
AT2G44210, LHCB3, AT4G00755, AT5G18600, AGL98, AT4G14780, AT1G36390, AT1G23201, AT2G31271, MEA, AT5G47635, AT5G13660, AT1G14470, AT1G35320, CRK3, BHLH101, LHCB4.1, AT1G32700, AT3G07600, WIN2, AT1G47920, AT5G44820, LSM3A, AT4G29270, PSKR2,
AT4G21910, TLP18.3, AT5G67540, AT5G38710, AT5G16220, AT1G49960, CVL1, UGT73B5, OCT4, AT2G34350, AT3G44820, SON1, UMAMIT11, SULTR3;4, WDL1, AT5G59230, AT2G28330, AT2G03200, AT3G27400, AT3G28200, AT2G04395, AGT, AT5G66370, AT2G13542, PRT1,
AT3G18950, LCR60, AT1G78560, PHV, CYCP4;2, ALPHA-VPE, SAMC1, SARK, AT3G25410, AT2G16900, AT5G62650, CYP79B2, MIPS1, AT4G08025, AT3G48180, AT5G19100, MUM4, AT2G18810, AT2G43871, RHA2A, AUF2, EXPA23, AT1G61960, AT5G10620, AT5G10190,
AT3G20030, PRMT4A, AT5G48490, PK3, AT2G26500, AT3G05920, AT2G39040, AT2G33190, OMTF3, HB32, AT3G15670, AT3G15470, AT1G54070, AT5G41440, CDPK2, AT1G69060, FMO GS-OX2, AT1G55525, CS26, AT1G10455, AT5G37250, AT1G45010, AT3G48020, AT3G07820, AT4G05040,
MYB67, AT1G80230, AT3G14820, FdC1, AT5G30495, AT4G32130, MKP2, AT3G14205, AT2G33010, TDR1, CKX3, AT5G59000, AT3G62260, LSH7, AT1G68770, RALFL13, AT4G35870, AT1G34270, AT5G45120, CYP86C1, HYD1, NAC6, AT3G58320, CYCD4;2, AT1G55380,
AT3G01880, AT5G35540, AT2G02880, CARA, ERF53, RKD3, ACA.l, AT3G24260, AT1G12320, AT1G74870, AT5G44080, AT1G54240, AT4G31340, AT2G32360, AT1G09490, PUM4, AT3G51210, AT3G14185, DMR6, AT3G60200, AT1G20600, AT3G10040, AT1G52370, AT2G33710, AT3G45840,
RBP45A, AT1G53285, DPB, AT4G20100, AT3G29720, GRF8, AT2G04740, CYCB1;3, EMB1873, FUT12, APC10, AT2G43490, AT1G29320, AT1G29760, ARABIDILLO-2, AT3G45710, AT4G15460, MIR397b, AT1G56420, TOPP8, AT5G28491, AT4G25770, AT5G54520, AT2G03320, PHT3;2,
PUB45, HK5, AT4G11430, SULTR4;2, AT1G65710, DRNL, AT2G02700, SUV2, TIFY10B, cwINV4, AT4G01600, UBC3, AT3G44190, UMAMIT25, AT3G10815, AT4G00651, AT2G31981, AT3G53810, AT5G06770, AT3G60680, AT1G16858, AT1G47900, AT4G32090, AT4G23590, OZF2,
BETAG4, ABCI16, PPR40, AT2G03240, AT1G77840, GLP5, AGP7, AT4G37440, AT4G28770, AT3G49744, AT3G52260, AT3G24508, ROP1, AT1G61900, SNF7.1, AT5G62360, AT2G31440, PBCP, cPT8, AT5G47940, AT5G27810, AT1G14780, VRN1, AT4G33560, AT5G65360,
HESO1, AT4G13360, AT3G27420, AT2G04070, AT4G16165, PDC3, AT4G29260, SHB, XTH11, NF-YA4, AT3G17160, AT1G27008, AT4G12530, GTA2, AT1G03810, PLR1, AT1G29120, WRKY62, AT4G23730, FLA5, AT3G15358, AT5G44578, PIN3, AT3G58880, AT3G47170,
BXL1, MIR416, AT1G28100, AT4G39345, AT1G24250, RABG3d, AT3G25805, AT4G27870, M10, AT5G01075, AT1G67820, TSB2, AT1G76810, AT3G27870, AT2G32750, AT1G17680, AT1G74300, AT1G49560, AT3G44120, LYC, AT4G16510, KAS III, AT3G16780, AT1G31530, AT3G01960,
AT2G26690, AT3G24640, AT3G11130, HB25, AT5G51380, BCAT3, UBQ8, AT3G10720, AT3G24190, AT1G69760, AT5G41630, AT5G54480, AT3G03280, AT5G43000, AT2G17740, AT1G52470, AT5G37840, AT2G05635, AT1G22060, AT1G32020, AT1G58400, AT5G52820, RPL12-B, AT3G62120, AT5G53620,
AT2G17540, AT4G14200, APL3, TBL43, AT3G54802, AT4G10890, AT3G50210, AT1G76270, AT3G08530, APEM9, RLP31, AT4G24275, AT1G33840, DRB2, AT5G40340, AT1G73130, AT2G17600, PTB3, AT4G04760, AT2G15020, AT4G05018, AT5G58540, AT5G04020, BGLU25, PPCK2,
AT5G16120, AT2G38920, GRF3, AT1G35510, AGL19, AT1G12030, AT1G57700, AT5G18490, FH4, AT1G10682, AT2G15292, AT4G39190, GUS2, MPK16, AT5G18403, AT4G00920, GATL7, AT2G44175, AT1G31500, AT1G71950, AT3G02610, AT5G60805, PDX2, GASA2, AT5G65290,
AT1G77260, IQD16, AT1G55270, AT1G29870, AT4G17453, AT3G56820, AT3G28410, AT1G04330, AT2G23230, AT3G14280, GRIK1, AT1G04390, ABF2, AT5G03406, KCR2, LSH9, AT4G25160, LAX3, AT1G62970, CYP71A23, BBX31, PDIL1-5, AT5G07400, MIR172e, NPGR2,
AT1G29470, MYB72, TPS02, AT4G32290, AT1G44820, AT1G18780, AT5G56370, CYP71B11, LURE1.5, MYB74, AT1G49460, AT4G09170, CYP81F2, NPC1, AT5G12400, HTA10, AT4G08867, HAF2, AT5G45530, AT3G16580, AT5G43520, AT5G11870, UMAMIT41, AT1G72800, IGMT2,
IDL1, PFK6, AT1G75370, AT5G45360, PGM3, AT3G10185, AT2G24330, AT1G64300, AT2G24040, RVE2, PLE, BRC1, MSL10, INT1, AT4G21895, AT2G16210, IM, FUT11, AT4G02410, TRM28, AT3G22022, AT4G10530, AT1G77310, JAZ3, AT2G30990,
ANNAT7, AT1G47730, AT1G70770, AT5G57035, ROT4, AT1G50020, MAPKKK15, AT1G05340, ALMT9, NET1C, RKD4, AT5G51650, AT5G48270, GPDHp, AT2G46940, AT5G13830, CYP702A1, AT1G55550, CRK25, NUA, AT4G00390, AT5G16520, KNAT7, GTE6, AT2G17000,
ZFP10, AT3G23450, CCS, FMO, AT4G34330, AT4G02320, BAM7, FH6, RH20, EC1.1, AT5G13917, AT3G47342, PDLP2, RIC10, AT2G41475, AT1G33820, AT4G39020, AT5G10990, AT5G66658, HVA22E, AT1G54950, HAI2, AGL71, AT1G51538, AT1G63300,
AT2G16940, AT5G50450, AT1G35220, SCPL27, CID12, AT3G45950, AT5G17210, AT4G39404, AT1G57670, PIP1;5, EMB976, AT3G10900, AT1G24145, AT4G12617, CXIP4, HA4, bZIP42, ICK6, APT3, GRP-3, HTB11, AT5G20050, AT1G80940, AT4G38640, AT3G59660,
SAY1, LOX3, ESL1, RKP, PAO5, AT3G22230, CPD, CBL9, AT4G09060, DEAR3, AT3G44940, AT5G38314, UBP10, AT3G43260, AT5G17580, AT1G20300, AT3G25716, AT1G77800, AT3G47295, RLP9, GLC, AT4G15470, PEN3, SKOR, AT3G59680,
CAM4, GAE5, KCS17, AT5G26700, GGH3, AT1G52910, HB28, AT1G33710, AT3G60670, AT3G42860, AT3G04920, AT5G15265, AT4G35410, NAC019, ESC, AT5G09490, AT2G03300, FSD1, AT3G49210, PAP9, PME1, AT2G39580, AT3G08947, TRP1, AT5G23903,
CYP715A1, AT1G74990, AT4G33905, BON2, TTN7, AT1G72090, ENP, AT5G59732, AT1G69420, RBK2, AT1G53100, AT3G43180, AT1G03220, AT3G46370, AT5G26110, AT5G38500, AT2G38010, AT2G02960, AT2G24530, AT4G36770, AT1G42525, SNL3, AT1G64190, CYP90D1, AT5G11000,
AT3G58250, AT5G63740, POLD4, GAMT2, AT5G02930, PAN, COP8, AT4G11300, AT5G51880, scpl22, BRCC36A, IQD13, AAE16, AT2G15440, TBP2, UBP4, AT3G30460, CYCP4;3, AT1G34490, AT5G17233, AT1G72570, MES10, AT4G17430, AT5G27495, CR88,
AT5G57300, AT5G50801, AT5G44860, AT1G27070, CB5-D, ANN6, AT1G23050, TLP2, UGT85A1, AT3G20800, TRFL10, AT3G03680, SPX2, MIS12, AT2G24810, AT1G12855, PLA2A, PP2A-4, AT5G42320, AT3G50290, AT1G69710, AT1G55040, AT4G33110, AT1G59833, AT3G10770,
IPK1, AT3G45500, AT4G17260, IAA20, AT1G60890, TFIIIA, AT1G73120, AT3G15260, CYP705A1, BGAL5, ACR4, SEN1, AT3G45080, FUG1, AT5G35690, AT3G24180, AT2G45750, AT3G45800, AT1G03210, EDA11, UBP20, RIK, SERAT2;1, AT4G20080, AT2G25790,
AT1G68710, AT5G65470, GH9B18, AT3G47020, AT3G12460, AT2G43340, AT5G42660, AT1G70790, AT2G17295, AT1G52550, AT2G34315, AT1G26880, GA3OX2, AT2G38780, AT2G19980, AT5G60390, AT1G20320, FRA1, AT5G46100, TSL, AT5G67050, AT4G17486, AT3G62330, RTFL6, AT1G61100,
IND, AT3G10290, AT5G45350, AT4G21366, AT3G24060, AT3G59670, ORP2A, AT2G30430, AT5G43401, PSK3, NHL3, AT1G62975, AT5G24320, EHD2, HEMA1, AT2G44250, DOF4.7, AT5G07360, EXO70G1, ABC4, AT5G25400, AT5G38760, MIR168a, AGL97, MSP2,
PSD3, PKS1, GATL10, AT1G78410, AT4G06639, AT4G36430, ABA4, AT5G65480, AT2G14760, ORP1D, AT1G75163, PERK9, LYM2, AT1G79170, AT5G41690, AT1G55830, AXS2, GSTF14, AT3G03420, GLIP1, PRA7, CPC, AT5G16340, AT4G17483, AT5G64342,
AT4G00124, AT5G47980, EXPA16, AT3G51930, MYB1, SMG7, THY-2, XTH29, AT1G23300, AT5G65650, PAP6, Phox1, AT1G10650, SHM4, AT5G53780, AT2G20463, ACP2, AT3G56230, AT4G02370, AT3G29740, PP5.2, AT1G67025, AT5G52610, GLR2.9, AT4G14105,
AT5G22390, AT2G40520, RTM1, TRX5, AT5G17350, AT3G01740, AT4G13200, AT2G13623, AT2G15318, EMB3010, AT5G46810, DUF9, SWEET17, AT3G45252, RHS13, CYP705A32, AT1G70040, UGT71C3, AT1G52100, AT5G11570, AT2G04060, AT4G37810, AT4G18975, SESA4, AT1G64870,
PAF2, MYC2, AT5G06280, AT4G28010, CBL3, ELP1, AT4G11000, AT4G30690, AT1G35710, AT1G76830, AT5G52130, AT5G58390, AT5G42930, AT5G46530, CID3, AT3G26340, ABCG20, AT1G63530, CRR4, GH9B8, LPPepsilon1, AT1G26797, GTE4, AT3G03410, AT5G12950,
AT3G59765, XRCC4, AT2G03370, AT1G50630, AT2G25735, AT5G63150, GRP9, NDA2, AT2G14846, XPO1B, NFU2, ARGAH2, AT2G16980, MSH5, LRR XI-23, AT2G16930, AT2G33793, AT2G30032, AT5G14130, AT3G13594, AT5G05350, FSD2, UMAMIT35, AT1G26620, HCF101,
AT1G59800, AT1G08910, AT4G18930, AT4G08949, AT5G36260, AT2G30600, AT2G19010, AT1G14730, AT5G42330, AT1G34220, FUS9, AT1G72240, AT5G10020, AAE12, AT4G22870, AT1G77330, AT1G22330, cpHsc70-2, AT5G60680, AT1G14630, AT1G49260, AT5G38270, LCR, SNL4, AT5G25960,
AT2G33780, AT1G02590, AT2G42760, AT1G10657, ERL1, AT2G25150, AT5G13560, PTR1, AT4G19645, CTR1, IQD19, SECE1, RPA70D, ZW2, SCPL32, AT2G35820, CM1, ANAC087, AT1G03982, AT4G01410, PBP1, SQS1, ERD5, AT5G14020, AT3G07380,
PIRL8, AT4G23670, AT1G24148, AT1G22040, AT5G59662, EIF4E, NAC011, AT3G14260, AT3G21690, AT3G54310, ACBP5, AT1G16850, ARA12, AT3G62220, PAPS3, AT5G06350, AT5G28500, AT4G24805, AT5G39865, AT1G71970, AT5G64110, SS1, AGP5, COR15B, AT3G57460,
KUP9, AT4G01650, NF-YB10, AT5G24880, AT5G48570, AT5G50350, AT4G29640, AT5G39010, AT2G30380, AT1G71520, AT5G35200, AT1G58245, ADF1, ABCG2, AT3G57070, AT4G14020, AT2G30120, KT1, AT4G37225, CYB-1, AT1G17410, ARFD1A, AT4G13550, LRE, AT1G07750,
CYP705A12, TBL11, AT2G15910, NRAMP1, BGLU4, ASL15, AT5G53140, AT5G51520, CYP72C1, DIN11, AT5G16160, AT5G44850, BNQ2, AT3G06410, AT1G04360, AT1G29160, AT1G71140, RLK, AT2G28450, AT5G67610, WRKY61, AT1G02813, AT5G35430, NF-YB8, TET15,
AT5G14120, HINT 2, AT1G55805, HEXO3, AT3G48950, AT3G57420, AT4G19160, ACT12, AT5G12060, MKS1, AT1G63640, AT4G14251, OASA1, AT1G10740, EIR1, Cand3, AT4G36790, AT5G49370, UBC25, LOL1, AT4G25845, AT1G15385, CYP96A10, AT5G18065, AT3G26050,
AT5G41750, TBL24, AT4G22235, AT2G32340, AT3G21570, AT1G12190, AT1G15772, MYB85, ABCB1, AT1G50650, SMAP1, ML4, AT4G10800, AT2G18196, AT2G37540, AT3G02125, TOR, AT2G05910, MBD7, MPK7, COPT2, LCR30, AT1G15060, AT3G29010, AT1G50060,
AT2G42425, AT2G36632, AT1G30016, CuAO1, AT1G34470, AT3G16330, HTA13, ESK1, ETFQO, AT1G16860, GNL2, AT3G07070, AT1G20550, AT2G21760, FRO2, AT5G40060, HHP5, MNS3, AT4G39040, LBD40, AT3G25700, AGL33, GSTU5, AT5G17010, SGR5,
AT4G39195, AT2G23060, AT3G05410, AT2G47530, AT2G41160, PUB17, AT1G65985, PIRL7, AT5G27330, SUVH5, AT4G31650, AT2G01330, CLE17, PME44, AT2G27360, AT3G58130, AT5G15910, AT5G40410, AT5G67490, AT5G47390, RIN4, TUB9, AT1G02305, AT1G77530, AT4G01670,
GATL5, AT3G60910, MDHAR, AT2G18600, ZAT, AGP24, AT5G53500, ABCG7, AT1G49360, AT4G09670, RRTF1, AT1G17940, AT4G04985, AT5G52901, AT4G14300, AT1G53620, AT4G33710, PPDK, AT2G17760, OZF1, AT4G18590, AT5G19540, AGL38, PPD1, AT3G45275,
PUX4, PUX2, UGT71C5, AT1G11592, AT5G59410, AT4G17765, RABG3c, AT5G38300, AT4G10330, AT3G17940, BGLU21, AT2G28625, EARLI1, AT3G56770, NAC069, AT2G25370, AT1G68810, AT3G55665, GLX2-1, AT2G26970, CXE18, HGL1, HXK3, AT1G19340, AT1G13940,
AT4G32380, AT5G27870, TO1, CPL3, AT5G44300, ADH1, MIPS3, NAP12, AT1G53345, AT4G13060, AT1G11700, AT2G22530, AT3G17430, AT4G31320, AHP2, AT5G47070, FEZ, AT4G08267, AT3G50940, AT3G23160, AT1G72700, AT5G37970, BAM4, AT4G10870, CML38,
PUB13, AT3G42800, AT4G13450, HA2, RING, AT4G34560, AT3G44690, AT4G36750, AT1G33090, PLL3, CRS1, CRK13, AT4G10490, MSRB6, CAT8, AT5G28040, CYP71A15, AT4G29590, AT5G48110, AT1G03280, AT4G08190, AT1G47830, AT5G49260, AT2G04037, OXP1,
AT2G27520, AT2G24550, AT4G13580, AT5G02230, AT2G34355, AT5G09462, CESA10, AT3G49830, AT1G10050, AT1G44960, IPP1, AT1G54575, AT5G14030, AT3G54930, AT5G11930, AT1G75070, AT2G36500, AT1G52560, MIR169g, BLH2, AT5G40981, CCB4, AT4G18380, AT2G02910, AT5G48050,
AT3G50780, AT5G27140, MLO1, AT5G35732, CYP97A3, LDL3, LUP5, HL, AT3G11800, AT3G56891, AT1G47940, NSH3, AT4G04957, ACD2, AT1G24388, MIR406, VSR6, AT4G29790, AT5G05250, AT5G42640, EMB3113, AT5G22080, HDG8, AT3G04750, CPK20,
AT3G47480, AT1G77815, AT5G33390, AT1G66250, ESP, AT2G24870, AT1G59550, CBL1, AT4G10780, AT4G09300, AT3G49610, AT5G44568, PUM17, AT5G01320, AT5G38005, AT2G42150, AT1G34320, ATXR2, AT1G50070, AT3G01930, FH8, GIP1, AT1G70270, AT2G04220, PIN1,
AT2G37650, CW14, UBP2, RAD23D, AT2G42100, AT5G03090, ABCC7, AT5G05280, AT3G29800, AT5G37520, AT1G73380, AT3G29230, AT5G43535, AT1G76620, AT5G20858, AT5G38750, AT4G00890, YSL7, CER4, MYB115, CID7, GTB1, AT4G16070, AT1G21928, WPP2,
AT4G31480, AGD13, SUFE2, AT1G61667, AT3G59370, AT5G41620, AT4G31930, AT2G27535, AT3G23760, CER3, AT1G43000, PIT1, AT1G53070, AT5G64910, BGLU22, AT2G13150, AT3G03570, AT1G63590, SIP1, AT5G12100, GL2, AT1G09440, AT5G35930, AT1G05270, AT2G40310,
AT3G11780, PIF3, AT4G04730, TRB1, AT5G46560, AT1G07615, AT5G05282, AT5G13720, AHL1, AT3G29970, bZIP6, SERK5, AT4G16765, AT4G29250, MGT9, FLA10, TIC, AT4G11910, GAUT6, FAD2, PSAK, AT3G15570, SNRK2.5, AT1G66780, GDU3,
AT1G72080, NRPD1A, AT2G33280, AT3G13580, AT1G23150, AT5G43695, AT5G09670, SWEET13, AT3G05830, AT5G17270, AT4G04460, AT2G03930, AT1G09410, TET11, LCR12, HVT1, AT3G55390, UBC4, AT4G01400, CAM5, AT2G19240, MEE62, AT5G16930, AT5G60553, AT1G71850,
AT5G24210, AT2G28920, AT3G27090, CYP78A6, AT1G62480, AT2G20605, SPT42, AT5G38440, HMGS, AT5G55660, AT5G50230, GATL6, AT1G71200, AT2G42470, RD21A, PEL3, COBL10, AT1G22160, AT4G23000, GAPC2, SD2-5, CXE12, AT2G03821, AT1G67325, PUP3,
AT2G25780, CPFTSY, AT3G57540, AT4G02160, CYP707A2, AT3G56310, AT3G61560, AT3G04020, AT5G16500, AT4G04940, AT5G47290, RALFL7, MYB27, AST56, AT4G23490, AT1G53640, AT4G18850, SMB, AT1G53400, AT1G69080, AT3G28690, RLP44, AT1G51120, AT1G34160, AT4G39530,
AT5G57410, FBR12, STK, AT1G25320, AFP1, AT5G38790, ATL4, AT2G46308, GRF1, AT3G03776, NAC070, RRC1, AT5G26150, AGL54, AT3G51750, AT1G51910, HK3, AT5G44973, LCR35, AT5G49250, AT1G52430, AT1G57550, AT2G39240, AT5G10370, AT1G45207,
AT3G23171, AT3G29791, AT1G35830, AT3G13660, HUB2, AT5G27490, AT3G54440, AT5G45430, AT3G20350, RHA3B, HTA6, AT4G01960, WRKY41, AT5G38350, NBR1, AT5G58520, AT5G63905, AT3G22260, UMAMIT4, bHLH34, WRKY10, PCAP1, AT3G01322, AT4G10480, AT4G02800,
SWP, IPT8, PCK2, AT1G66000, AT2G26860, BON3, AT1G36940, AT3G59170, AT2G05642, CYP72A9, AT5G19090, AT1G75970, NIP7;1, MC6, AT1G75810, AT1G14048, AT5G17080, AT5G20225, AGP25, ABCC4, AT4G00420, AT5G19240, AT1G52540, AT2G32240, KCO1,
COBL5, YLS7, mtLPD2, AT3G44020, AT5G04860, PAD3, AT2G21100, AT4G23760, SAG12, ERD14, NRPD2A, emb1345, AT1G69900, AT2G38905, TMO6, AT3G45443, BAP2, AT1G22420, AT5G19050, AT5G56530, MSR1, MAG1, AT2G11010, TBL34, LHCB2.2,
PGR3, AT4G04960, AT3G06600, AT1G78750, SYN2, AT2G21990, AT5G06040, AT2G26810, BME3, AT2G40110, AT1G10020, AT4G08960, AT4G34950, AT1G09550, AT1G78450, AT2G36571, ARF13, HSFC1, AAH, AT3G24850, cwINV6, ATP-PRT1, AT3G07270, AT3G04850, AT1G53110,
AT2G03810, RLK902, AT5G51910, AT3G23530, AT4G17670, AT1G43900, CYP71B37, AT5G53110, FPA, AT2G40570, TBL14, AT2G46140, AT5G48730, CYP716A2, AT4G16770, SBT4.13, MLP31, AT3G28900, SIGE, NHD2, AT5G28660, AT5G34869, AT5G41830, AT3G09160, AT1G54980,
MYC3, AT2G36780, SLP3, NIP1, AT3G27884, AT3G46990, B70, AT2G24060, AT5G55100, AT3G03272, AT3G52990, AT2G27800, AT5G37475, AT4G18580, AT5G04160, MIR167c, TRO, SRT1, AT1G11970, AT1G76720, GLTP2, AT1G75000, AT5G19485, ATPK7, AT5G50423,
AT5G54320, MEE23, POLA3, AtHB23, Kin3, AT5G64855, AT2G14285, HSP91, AT5G52280, LON3, AT1G33070, OST1, ATK3, STP1, DER1, PUM15, BOU, emb1211, AT5G67170, MYB73, AT4G12360, AT2G46040, AT3G09990, PP2-A13, AT2G04930,
CHX18, YUC7, JAZ1, AT5G24316, AT1G45688, CAM1, ZF14, PBB2, GSL04, AT4G32480, AT1G68410, AT5G35580, AT3G02100, AT1G80245, MYB55, LCR75, PP2A-2, tny, HVA22B, LAC12, AT1G49110, AT3G22100, CYCD5;1, BLH8, ATPI4K ALPHA,
FRU, CYP702A2, ACS, AT5G38690, AT2G32020, FMO GS-OX1, AT1G15850, AT3G01015, AT3G13560, emb2739, AT2G44500, SOB3, ABCI15, CNX2, AT4G20450, AT5G22550, AT4G13600, AFB4, BZIP25, LEP, CYCP4;1, AT1G36732, LHT1, GolS4, NAC044,
AT4G19220, AT1G68568, AT5G64250, AT5G13825, AT5G36080, AT5G01440, AT2G26692, AT5G43420, EXPA9, GAE3, AT1G11925, AT1G10820, HB-7, AT4G37660, AT1G73550, AT4G35165, AT2G28680, AT1G67000, ARA4, AT5G01380, AT5G12043, AT4G01180, RCF3, AT1G73320, PROPEP3,
CTL2, AT4G13320, AT2G26110, AT5G22791, AT5G38910, AT4G39670, RLK4, AT2G18940, HP6, PMEAMT, AT5G19729, AT2G31100, MEE31, DRIP2, AT1G79390, SDH2-1, AT1G07170, AT2G30220, AT2G03250, AT2G42485, GAUT14, AT2G24945, AT2G43018, AT3G47348, AT3G01850,
AT1G04000, AT1G67280, DRL1, AT4G26288, AT1G77650, AT5G63710, CLO4, AT5G18980, UCP3, AT3G11150, WAG1, AT5G35560, MSRB3, AT5G57710, AT1G09160, SCL13, AT5G48175, AT2G01600, AT4G36520, ALB1, AT3G10060, AT2G41445, AGL78, MBD6, PAL4,
AT5G12220, EIF3A, AT5G47730, AT5G64420, HB-2, TUB4, AT3G11380, RPA1A, AT1G26890, AT4G26370, AT1G05925, AT4G39860, GMD1, AT3G20380, AT1G62020, AT1G65870, PUM18, OPT6, AT2G47670, AT5G28720, AT2G01690, SULTR2;1, AT5G07420, PME3, AT2G23520,
AT2G26720, AT1G79160, AT4G02180, AT2G35260, AT3G04903, AT4G00980, AT1G73110, STP11, CYP710A3, AT5G28190, GB2, AT3G25750, HMA4, DCP1, CYP707A1, AT2G16490, AT3G14240, AT2G35310, MRB1, AT2G12875, AT1G56553, AT1G04320, AT3G05525, AT5G62620, bHLH093,
FIM5, CID6, AT3G48450, SAC51, AT5G50060, IIL1, CYP702A5, GAUT9, AT1G50050, TPK2, CYP707A3, AT5G40900, AT5G01090, AT1G65920, AT2G36540, PIMT2, AT3G20850, AT1G58150, ATX1, AT5G42420, ATCRT1, AT4G01985, AT3G21770, FIP37, AT1G28030,
AT5G38210, IAA30, AT1G44810, AT3G13670, AT1G10770, AT3G24120, AT5G57830, NAPRT1, AT1G15640, iqd9, CDC20.2, AT4G25920, AT1G78420, NF-YA3, AOC1, AT5G27238, ARF16, AT5G16040, AT1G06250, AT5G05030, VSR3, AT4G08550, ATXR5, LPR2, USPL1,
AT5G42760, AT5G66150, PIF4, TES, NPY2, EER5, ATSYTF, AT1G51405, AT4G05475, NPC3, AT4G11290, AT1G65180, PPC1, AT5G49600, AT1G60240, AT1G17660, GPT1, AT3G23020, AT3G47980, DAR4, AT5G04460, TIR1, ILL6, AT5G11910, AT5G51610,
AT3G10990, AT5G44286, AT5G49870, CIPK26, AT2G16460, NAC1, AT3G15605, GASA5, AT5G24610, ABCA1, RABA5b, B73, CM3, AT5G47740, AT5G59530, AT5G03500, COPT1, MYB11, AT5G46140, AT3G25610, AT1G52695, CLPP4, AT3G48860, BSK2, QS,
AT3G23175, AT4G26255, AT5G20840, AT5G46295, MIR835, Cand7, AT4G11030, AT2G44030, AO, CYP71B29, AT1G30760, NF-YC5, SEN2, AT5G43020, RMA1, AT4G28670, SAMC2, MAP2A, AT4G19925, AT1G60200, AT1G62320, AT1G10900, AT1G61320, AT2G32275, ATPMEPCRC,
AT2G38630, P4H5, AT1G63740, PSAL, AT5G53144, AT1G22100, AT2G20080, AT1G53025, AT1G70080, AT1G68330, MES16, RFNR2, AT3G24255, AT5G06050, AT1G56630, ALF5, TTA1, OHP, AT4G33150, AT1G73760, TAT7, ESE3, AT5G64343, AT4G15060, AT3G15300,
DND1, RALFL22, SRF7, AT4G30010, AT1G30090, AT5G45560, DAF1, RALFL10, AT1G48195, AT5G23680, AT3G29300, UGT72E3, AT5G08450, AT5G10750, AT2G23834, AT5G12050, NADP-ME3, AGL46, AT2G35830, AT1G20691, AT5G37750, AT1G73770, AT1G14240, AGP13, AT4G28360,
FYD, AT1G67800, TPK4, AT5G37040, AT3G56880, AT3G09140, AT5G20000, c-NAD-MDH2, AT4G32295, AT2G24880, AT1G11670, AT3G43120, AT1G25520, AT1G80450, HAI3, APG9, AT3G16851, CLE22, MGDC, AT2G03390, AT4G37880, ZIP3, PERK13, HR4, AT3G53400,
AT5G58900, TCX2, AT3G05610, PAO2, DFL1, IGMT1, HB4, AT5G41350, GLR2.5, NDL3, AT1G23040, ATAF2, AT1G52870, AT5G40645, AT1G75800, AT3G55590, AT5G42567, NTMC2T4, AT1G54460, EXPB1, AT5G28150, CPR1, AT3G22072, AT2G39520, AT5G42440,
AT1G59710, AT1G06645, AT2G10537, AT1G23037, AT5G62930, AT2G31480, WRKY74, AT3G44140, AT3G11350, PAP18, ETR2, AT1G72350, AT4G16830, UGD3, MYB47, NPSN11, RPSAb, AT1G69550, XTH33, AT2G26520, AT4G35985, AT1G25510, AT5G28442, AT2G43470, AT3G24210,
DOF4.3, TED3, AT4G38860, AT3G56900, AT1G77746, AT5G24735, AT2G22930, AT5G25360, AT1G30790, AT5G24230, AT1G33610, AT1G49050, AT1G22830, AT5G33280, AT5G23110, AT1G11550, FTM1, NAC074, AT1G61230, CHX9, AT4G35850, AT1G13130, OFP12, AT5G12900, AT4G23970,
AT1G67330, MYB121, AT2G17830, AT3G04854, RR12, HD2C, AT5G38080, AT5G54200, AT5G26080, ARL1, RD21B, CAT2, AT2G18980, DIM1A, APC3, AT3G25840, AT4G17790, AT5G41450, AT1G13755, AT5G19710, SDR2, AT1G15400, CYS2, PIP5K1, AT3G11890,
AT1G52070, AT5G63250, AT3G06330, AT1G19710, AT5G56850, AT4G01020, AT1G71450, QUL2, AT4G31020, AT3G23255, ABCC2, AT1G67310, SAMTL, HB33, AT5G41300, AT4G16650, AT3G54270, AT3G53342, AT1G22470, AT5G07152, AT4G33640, SYP52, SUC5, CRF10, AT2G12977,
AT1G32530, AT1G26970, AT2G21930, AT3G08943, RBL2, AT1G32140, AT4G02715, RAB7A, AT5G11940, PCS1, AT4G08790, BMY2, AT2G03560, AT1G75388, AT2G24617, NRT1.8, AT2G44940, AT5G10050, TAF4B, ZIF1, AT4G22640, AT4G07515, AT2G19420, AT2G33490, AT2G29810,
AT3G28321, ECT5, SCRL16, AT5G48515, AT1G54650, AT4G22230, ASN3, AT4G27840, AT5G37130, GAUT13, AT5G61370, AT3G16930, AT2G05050, MAD2, TPPB, AT4G12140, AT3G24840, AL7, ORP1B, CYCB2;1, LINC1, AT1G02030, AT3G26800, STP4, AT4G18670,
AT3G26720, MYBR1, GH9B1, AT1G26795, AT5G53490, AT5G58680, AT3G42140, AT3G54780, AT4G26385, AT5G35945, AT5G51580, SPS2, PS1, AT3G01010, BEH2, AT1G31175, AT3G44710, AT1G21520, MAP65-5, UBP12, MAP3KA, AT5G36130, TSF, AFH14, AT1G35430,
AT3G45580, AT5G52150, AT4G16550, AT1G16630, AT1G59725, FRO1, ESE2, NF-YB1, SCRL17, AT4G05250, AT5G61680, GLR1.4, AT1G17620, SCRL12, AT4G01910, BIP1, LAC3, AT1G27020, PSK1, CPK25, AT2G04925, AT5G51310, AT1G44890, HCS1, AT2G16960,
AT1G76510, PP2-B12, TOR1, AMT1;3, AT5G04267, MAPR2, AT4G08395, PETC, SUB, UNE15, AT1G54445, AT4G09810, AT5G05070, WRKY24, AT2G33630, CPI1, AT3G10595, XTH8, SCRL4, AT4G07524, AT1G28815, SEH1H, CSI1, AT5G51960, AT5G67460,
AT2G25185, AT3G11370, AT5G41720, AT4G32020, WRKY14, BT3, DABB1, KU80, AT2G24205, AT4G33820, NAC100, AT2G40820, AT1G33770, AT5G40700, AT2G28401, AT2G31050, AT1G53010, UTR6, AT3G19410, AT3G20900, PTR4, AT5G05090, ARSK1, AT2G42885, MYB117,
AT2G40760, IRX9, AT2G46662, YSL6, AT2G28671, AT5G50220, AT1G20970, AT3G43980, AT3G24460, ECT9, AT1G62070, AT3G05950, AT5G25820, AT2G16270, AT3G56540, AT3G01400, AT2G27200, OFP11, TRM8, AT2G40560, AT1G50040, AT1G35420, AT2G47330, AT2G39725, AT4G11020,
AT2G25697, OMT1, AT3G45090, AT1G63430, TIP1;3, PIP1A, AT2G20230, AT5G23700, LSP1, AT1G60410, HMA3, AT5G26290, AT3G45400, AT1G78060, SAP130b, B160, AT2G22802, AT5G08505, AT4G09560, TOE2, sks13, AT4G02660, AT2G38152, AT3G17225, AT3G45850,
AT3G58890, AAP8, AT3G47530, EMB2001, SBP3, AT1G51035, AT1G60525, SVL1, NRPE7, AT3G49200, AT5G62760, AT1G03610, AT2G15610, CKL13, AT1G57660, AT5G24190, CIPK25, AT4G37690, AGL95, HDA6, AT3G59610, CNGC8, AT3G13227, AT1G50580, AT2G13463,
AT1G22490, AT2G20100, AT5G03220, emb1138, AT4G12890, YUC1, AT1G52565, AT4G10030, AT1G79090, AKR4C11, AT2G44340, AT4G36105, AT5G56040, AT3G48970, AT4G28780, DPB2, NPY3, AT1G10652, MYB70, AT3G16210, AT3G54760, AT2G22805, AT3G05810, AT1G80325, PYD4,
ERF8, AT3G49000, AT5G21940, AT3G13226, AT3G28940, ROC7, AT1G34380, IDD11, AT5G02640, AT1G71810, AGAL1, MTM2, LTP4, AZG1, GA20OX4, PROPEP4, AT5G53610, RPL18, AT5G15500, MIR830, AT1G76910, AT4G25433, LCR11, AT5G46600, AT1G12730,
AT2G34200, CSLB02, AT3G13700, UNE12, BBX28, AT1G74770, AT4G30990, AT1G06100, AT4G23860, AT2G44304, MCM5, AT5G28180, AT5G41900, AT4G21445, GSTF10, TOPP9, AT3G05685, AT3G27390, AT1G47813, CP29, SHV3, AT4G10790, LCV1, ARI14, ACHT5,
XBAT32, AT4G12100, AT2G19290, HEMG2, CSLA14, AT3G22150, AT5G01200, HT1, AT3G25970, AT5G17730, AT3G45630, G6PD5, AT4G11900, AT3G62499, AT3G60420, UGT75B2, AT3G23180, AT5G16230, APRR2, CBL8, AT4G22630, AT3G46070, AT3G48070, AT4G30470, AT4G25780,
AT3G17850, AT5G23550, AT3G07670, NF-YC8, AT3G62336, AT1G78500, AT4G26485, AT2G39795, AT1G48490, AT3G51150, AT5G55560, CYP76C3, AAP3, AT1G19025, AT3G51100, AT1G76110, AT5G64341, AT1G73610, AT4G14403, SSP5, AT2G15555, AT2G38823, EXL4, AT5G47480, ABCG25

Family: ZFHD
Product: homeobox protein 23
GEO sample: GSM1925736
